Organism: Mus musculus
Source: miEAA, GO Annotations indirect mature

microRNAs (46):
mmu-let-7b-5p, mmu-miR-10a-5p, mmu-miR-10b-5p, mmu-miR-124-3p, mmu-miR-126a-3p, mmu-miR-129-1-3p, mmu-miR-129-2-3p, mmu-miR-136-5p, mmu-miR-149-5p, mmu-miR-15a-5p, mmu-miR-17-5p, mmu-miR-181a-5p, mmu-miR-1894-5p, mmu-miR-1896, mmu-miR-19b-3p, mmu-miR-1a-3p, mmu-miR-223-3p, mmu-miR-24-3p, mmu-miR-26a-5p, mmu-miR-29a-3p, mmu-miR-29b-3p, mmu-miR-301b-3p, mmu-miR-3064-5p, mmu-miR-3072-3p, mmu-miR-3073a-5p,
mmu-miR-3085-3p, mmu-miR-30e-5p, mmu-miR-3110-5p, mmu-miR-320-3p, mmu-miR-331-3p, mmu-miR-339-5p, mmu-miR-340-5p, mmu-miR-3473c, mmu-miR-34b-5p, mmu-miR-362-5p, mmu-miR-483-5p, mmu-miR-497a-5p, mmu-miR-5125, mmu-miR-5130, mmu-miR-5133, mmu-miR-541-5p, mmu-miR-665-3p, mmu-miR-706, mmu-miR-7a-1-3p, mmu-miR-7a-2-3p, mmu-miR-9-5p

microRNA set: regulation of actin filament polymerization (GO:0030833)
